microRNA set: TMEM234
Species: Homo sapiens
Database: miEAA, NPInter mature

microRNAs (17):
hsa-miR-152-3p, hsa-miR-186-3p, hsa-miR-200b-5p, hsa-miR-200c-3p, hsa-miR-29a-5p, hsa-miR-29b-2-5p, hsa-miR-326, hsa-miR-328-3p, hsa-miR-330-3p, hsa-miR-34a-3p, hsa-miR-34c-5p, hsa-miR-429, hsa-miR-449a, hsa-miR-449b-3p, hsa-miR-490-3p, hsa-miR-520f-3p, hsa-miR-744-3p
